# regulation of integrin-mediated signaling pathway

Organism: Rattus norvegicus
Source: Gene Ontology annotations
Aspect: biological process
Evidence codes: IBA biological aspect of ancestor; IEA electronic annotation; ISO sequence orthology; ISS sequence or structural similarity

Any process that modulates the frequency, rate or extent of integrin-mediated signaling pathway.

Genes annotated directly (5):
- Timp1 (TIMP metallopeptidase inhibitor 1): involved in, ISS; IEA; ISO
- Cd177 (CD177 molecule): involved in, IBA; ISO
- Plau (plasminogen activator, urokinase): involved in, ISO
- Lypd10l1 (Ly6/PLAUR domain containing 10 like 1): involved in, IBA
- Itgb1bp1 (integrin subunit beta 1 binding protein 1): involved in, ISO

Further genes annotated to more specific terms (14):
- Serpine1 (serpin family E member 1)
- Flna (filamin A)
- Dab2 (DAB adaptor protein 2)
- Emp2 (epithelial membrane protein 2)
- Pcsk5 (proprotein convertase subtilisin/kexin type 5)
- Loxl3 (lysyl oxidase-like 3)
- Ctnna1 (catenin alpha 1)
- Slc2a10 (solute carrier family 2 member 10)
- Phactr4 (phosphatase and actin regulator 4)
- Lims1 (LIM zinc finger domain containing 1)
- Mir92b (microRNA 92b)
- Cd63 (Cd63 molecule)
- Lims2 (LIM zinc finger domain containing 2)
- Vtn (vitronectin)

Identifier: GO:2001044
Synonyms: regulation of integrin-mediated signalling pathway
Parent terms: is a regulation of signal transduction
Regulates: regulates integrin-mediated signaling pathway
Child terms with annotated genes: negative regulation of integrin-mediated signaling pathway (5); positive regulation of integrin-mediated signaling pathway (9)
